Organism: Homo sapiens
Source: Gene Ontology annotations
Aspect: cellular component
Evidence codes: IBA biological aspect of ancestor; IDA direct assay; IEA electronic annotation; IPI physical interaction

Genes annotated directly (5):
- CCZ1 (CCZ1 vacuolar protein trafficking and biogenesis associated): part of, IDA PMID:29038162; IPI PMID:33144569; IEA; IBA
- CCZ1B (CCZ1B vacuolar protein trafficking and biogenesis associated): part of, IEA; IBA
- MON1A (MON1 vesicular trafficking associated A): part of, IDA PMID:29038162; IBA
- MON1B (MON1 vesicular trafficking associated B): part of, IDA PMID:29038162; IPI PMID:33144569; IBA
- RMC1: part of, IDA PMID:29038162; IPI PMID:33144569; IEA; IBA

GO term: Mon1-Ccz1 complex
A protein complex that functions as a guanine nucleotide exchange factor (GEF) and converts Rab-GDP to Rab-GTP. In S. cerevisiae, this complex consists of at least Mon1 and Ccz1, and serves as a GEF for the Rab Ypt7p.
Identifier: GO:0035658
Parent terms: is a guanyl-nucleotide exchange factor complex; part of late endosome
